microRNA set: chrW 2525186 2525256
Species: Gallus gallus
Database: miEAA, miRBase Cluster precursor

microRNAs (2):
- gga-mir-122-2
- gga-mir-122b-1
